Organism: Mus musculus
Source: miEAA, miRWalk Pathways mature

microRNAs (24):
mmu-let-7b-5p, mmu-miR-101a-3p, mmu-miR-122-5p, mmu-miR-124-3p, mmu-miR-135b-5p, mmu-miR-136-5p, mmu-miR-146a-5p, mmu-miR-149-5p, mmu-miR-155-5p, mmu-miR-15a-5p, mmu-miR-17-5p, mmu-miR-181a-5p, mmu-miR-21a-5p, mmu-miR-26a-5p, mmu-miR-30e-5p, mmu-miR-324-3p, mmu-miR-340-5p, mmu-miR-34b-5p, mmu-miR-425-5p, mmu-miR-541-5p, mmu-miR-709, mmu-miR-758-3p, mmu-miR-7b-5p, mmu-miR-9-5p

microRNA set: WP37 IL 1 signaling pathway
